Phenotype: Hyperpigmented papule
Species: Homo sapiens
Database: Human Phenotype Ontology gene annotations
Description: A papule (circumscribed, solid elevation of skin with no visible fluid, varying in size from a pinhead to less than 10mm in diameter at the widest point) that exhibits increased pigmentation (is darker) compared to the surrounding skin.
Identifier: HP:0025473
Parent terms: is a Papule

Genes with this phenotype in their diseases (9):
- ABCC6 (ATP binding cassette subfamily C member 6): Pseudoxanthoma elasticum (ORPHA:758, frequent)
- ENPP1 (ectonucleotide pyrophosphatase/phosphodiesterase 1): Pseudoxanthoma elasticum (ORPHA:758, frequent)
- FLNA (filamin A): Terminal osseous dysplasia-pigmentary defects syndrome (ORPHA:88630, very frequent)
- IDH1 (isocitrate dehydrogenase (NADP(+)) 1): Metaphyseal chondromatosis with D-2-hydroxyglutaric aciduria (ORPHA:99646, occasional)
- KIT (KIT proto-oncogene, receptor tyrosine kinase): Cutaneous mastocytoma (ORPHA:79455, frequent)
- KRT5 (keratin 5): Dowling-Degos disease (ORPHA:79145, occasional)
- POFUT1 (protein O-fucosyltransferase 1): Dowling-Degos disease (ORPHA:79145, occasional)
- POGLUT1 (protein O-glucosyltransferase 1): Dowling-Degos disease (ORPHA:79145, occasional)
- PSENEN (presenilin enhancer, gamma-secretase subunit): Dowling-Degos disease (ORPHA:79145, occasional)
